catecholamine metabolic process
Mus musculus, Gene Ontology annotations

The chemical reactions and pathways involving any of a group of physiologically important biogenic amines that possess a catechol (3,4-dihydroxyphenyl) nucleus and are derivatives of 3,4-dihydroxyphenylethylamine.

Identifier: GO:0006584
Synonyms: catecholamine metabolism
Parent terms: is a biogenic amine metabolic process; is a catechol-containing compound metabolic process
Child terms with annotated genes: epinephrine metabolic process (3); norepinephrine metabolic process (17); dopamine metabolic process (32); catecholamine biosynthetic process (21); catecholamine catabolic process (7)
Aspect: biological process
Evidence codes: IBA biological aspect of ancestor; IEA electronic annotation; IMP mutant phenotype; ISO sequence orthology

Genes annotated directly (4):
- Atp7a (ATPase, copper transporting, alpha polypeptide): acts upstream of or within, IMP (occurs in adrenal gland) PMID:17511
- Comt (catechol-O-methyltransferase): acts upstream of or within, IMP PMID:11849292 | involved in, IEA
- Ddc (dopa decarboxylase): involved in, IBA
- Sult1a1 (sulfotransferase family 1A, phenol-preferring, member 1): involved in, ISO

Further genes annotated to more specific terms (40):
- Agtr1a (angiotensin II receptor, type 1a)
- Agtr2 (angiotensin II receptor, type 2)
- Aldh2 (aldehyde dehydrogenase 2, mitochondrial)
- Crhr2 (corticotropin releasing hormone receptor 2)
- Cyp2d22 (cytochrome P450, family 2, subfamily d, polypeptide 22)
- Dao (D-amino acid oxidase)
- Dbh (dopamine beta hydroxylase)
- Drd2 (dopamine receptor D2)
- Ednra (endothelin receptor type A)
- Epas1 (endothelial PAS domain protein 1)
- Gata3 (GATA binding protein 3)
- Gch1 (GTP cyclohydrolase 1)
- Gnat2 (G protein subunit alpha transducin 2)
- Gpr37 (G protein-coupled receptor 37)
- Grin2a (glutamate receptor, ionotropic, NMDA2A (epsilon 1))
- Hand2 (heart and neural crest derivatives expressed 2)
- Hprt1 (hypoxanthine phosphoribosyltransferase 1)
- Insm1 (insulinoma-associated 1)
- Kl (klotho)
- Ly6e (lymphocyte antigen 6 family member E)
- Maoa (monoamine oxidase A)
- Mdga1 (MAM domain containing glycosylphosphatidylinositol anchor 1)
- Myo5a (myosin VA)
- Ndufs4 (NADH:ubiquinone oxidoreductase core subunit S4)
- Npr1 (natriuretic peptide receptor 1)
- Nr4a2 (nuclear receptor subfamily 4, group A, member 2)
- Pnmt (phenylethanolamine-N-methyltransferase)
- Prkn (parkin RBR E3 ubiquitin protein ligase)
- Rnf180 (ring finger protein 180)
- Rtl4 (retrotransposon Gag like 4)
- Slc1a1 (solute carrier family 1 (neuronal/epithelial high affinity glutamate transporter, system Xag), member 1)
- Slc6a3 (solute carrier family 6 (neurotransmitter transporter, dopamine), member 3)
- Slitrk1 (SLIT and NTRK-like family, member 1)
- Snca (synuclein, alpha)
- Sncaip (synuclein, alpha interacting protein (synphilin))
- Sncb (synuclein, beta)
- Spr (sepiapterin reductase)
- Tgfb2 (transforming growth factor, beta 2)
- Th (tyrosine hydroxylase)
- Tomt (transmembrane O-methyltransferase)
